# abnormal B-1 B cell morphology

Organism: Mus musculus
Source: Mouse Genome Informatics, Mammalian Phenotype annotations of single-gene genotypes

any structural anomaly of the subset of B cells found predominantly in the peritoneum, pleural cavities, and spleen, and are enriched for self-reactivity; B-1 B cells are thought to be the primary source of natural IgM immunoglobulin, that is, IgM produced in large quantities without prior antigenic stimulation and generally reactive against various microorganisms, as well as the source of T-independent IgA immunoglobulin in the mucosal areas

Genes whose perturbation gives this phenotype (5):
- Il5ra (interleukin 5 receptor, alpha): Il5ra<tm1Ktk>/Il5ra<tm1Ktk> PMID:15128785
- Cr2 (complement receptor 2): Cr2<tm1Crr>/Cr2<tm1Crr> PMID:8624815
- Il5 (interleukin 5): Il5<tm1Ktk>/Il5<tm1Ktk> PMID:22174445
- Sema4d (sema domain, immunoglobulin domain (Ig), transmembrane domain (TM) and short cytoplasmic domain, (semaphorin) 4D): Sema4d<tm1Kik>/Sema4d<tm1Kik> PMID:11114376
- Igh (immunoglobulin heavy chain complex): Igh<tm1Kplm>/Igh<+> PMID:16791880; Igh<tm1Kplm>/Igh<tm4Cgn> PMID:10449518

Further genes annotated to more specific terms (114):
- Btk (Bruton agammaglobulinemia tyrosine kinase)
- Card11 (caspase recruitment domain family, member 11)
- Arid3a (AT-rich interaction domain 3A)
- Zfp574 (zinc finger protein 574)
- Ighm (immunoglobulin heavy constant mu)
- Prkcb (protein kinase C, beta)
- Arhgap17 (Rho GTPase activating protein 17)
- Lyn (Lyn proto-oncogene, Src family tyrosine kinase)
- Ikzf1 (IKAROS family zinc finger 1)
- Niban3 (niban apoptosis regulator 3)
- Ebf1 (early B cell factor 1)
- Pirb (paired Ig-like receptor B)
- Tg (thyroglobulin)
- Bank1 (B cell scaffold protein with ankyrin repeats 1)
- Sfn (stratifin)
- Fcmr (Fc fragment of IgM receptor)
- Il6st (interleukin 6 signal transducer)
- Sh3bp2 (SH3-domain binding protein 2)
- Cd72 (CD72 antigen)
- Dapp1 (dual adaptor for phosphotyrosine and 3-phosphoinositides 1)
- Arhgef1 (Rho guanine nucleotide exchange factor 1)
- Rasgrp1 (RAS guanyl releasing protein 1)
- Fnip1 (folliculin interacting protein 1)
- Bcl3 (B cell leukemia/lymphoma 3)
- Pik3ap1 (phosphoinositide-3-kinase adaptor protein 1)
- Itgb2 (integrin beta 2)
- Samsn1 (SAM domain, SH3 domain and nuclear localization signals, 1)
- Stat1 (signal transducer and activator of transcription 1)
- Inpp5d (inositol polyphosphate-5-phosphatase D)
- Nfkb1 (nuclear factor of kappa light polypeptide gene enhancer in B cells 1, p105)
- Rac2 (Rac family small GTPase 2)
- Mirc30
- Avpr1a (arginine vasopressin receptor 1A)
- Siglecg (sialic acid binding Ig-like lectin G)
- Plcl2 (phospholipase C-like 2)
- Blnk (B cell linker)
- Spns2 (SPNS lysolipid transporter 2, sphingosine-1-phosphate)
- Ptprc (protein tyrosine phosphatase receptor type C)
- Dicer1 (dicer 1, ribonuclease type III)
- Pld4 (phospholipase D family member 4)
- Rel (Rel proto-oncogene, NFKB subunit)
- Mir150 (microRNA 150)
- Bst1 (bone marrow stromal cell antigen 1)
- Gt(ROSA)26Sor (gene trap ROSA 26, Philippe Soriano)
- Ms4a1 (membrane-spanning 4-domains, subfamily A, member 1)
- Cyld (CYLD lysine 63 deubiquitinase)
- Dll1 (delta like canonical Notch ligand 1)
- Xrcc5 (X-ray repair complementing 5)
- Cd81 (CD81 antigen)
- Dclre1c (DNA cross-link repair 1C)
- Fgfr4 (fibroblast growth factor receptor 4)
- Igll1 (immunoglobulin lambda-like polypeptide 1)
- Cdh17 (cadherin 17)
- Irf1 (interferon regulatory factor 1)
- Dock2 (dedicator of cyto-kinesis 2)
- Nfkbid (nuclear factor of kappa light polypeptide gene enhancer in B cells inhibitor, delta)
- Irf8 (interferon regulatory factor 8)
- Lta (lymphotoxin A)
- Sh2b2 (SH2B adaptor protein 2)
- Ptpn2 (protein tyrosine phosphatase, non-receptor type 2)
- Atp11c (ATPase, class VI, type 11C)
- Cd6 (CD6 antigen)
- Igh-J (immunoglobulin heavy chain, joining region)
- Lnx1 (ligand of numb-protein X 1)
- Pik3cd (phosphatidylinositol-4,5-bisphosphate 3-kinase catalytic subunit delta)
- Atm (ataxia telangiectasia mutated)
- Nfkb2 (nuclear factor of kappa light polypeptide gene enhancer in B cells 2, p49/p100)
- Prkdc (protein kinase, DNA activated, catalytic polypeptide)
- Malt1 (MALT1 paracaspase)
- Lmbr1l (limb region 1 like)
- Ltbr (lymphotoxin B receptor)
- Wbp1l (WW domain binding protein 1 like)
- Tnip1 (TNFAIP3 interacting protein 1)
- Il7r (interleukin 7 receptor)
- Pax5 (paired box 5)
- Nlrp1a (NLR family, pyrin domain containing 1A)
- Dock8 (dedicator of cytokinesis 8)
- Pfdn1 (prefoldin 1)
- Diaph1 (diaphanous related formin 1)
- Pou2f2 (POU domain, class 2, transcription factor 2)
- Bcl10 (B cell leukemia/lymphoma 10)
- Plcg2 (phospholipase C, gamma 2)
- Gimap1 (GTPase, IMAP family member 1)
- Spi1 (Spi-1 proto-oncogene)
- Ptpn6 (protein tyrosine phosphatase, non-receptor type 6)
- Rorc (RAR-related orphan receptor gamma)
- Themis (thymocyte selection associated)
- Cd22 (CD22 antigen)
- Cd79a (CD79A antigen (immunoglobulin-associated alpha))
- Cd79b (CD79B antigen)
- Elmo1 (engulfment and cell motility 1)
- Notch2 (notch 2)
- Klhl14 (kelch-like 14)
- Hax1 (HCLS1 associated X-1)
- Zeb1 (zinc finger E-box binding homeobox 1)
- Aldh1l2 (aldehyde dehydrogenase 1 family, member L2)
- Pik3r1 (phosphoinositide-3-kinase regulatory subunit 1)
- m1Nish
- Klhl6 (kelch-like 6)
- Myb (Myb proto-oncogene, transcription factor)
- Ets1 (Ets proto-oncogene 1, transcription factor)
- Sppl2a (signal peptide peptidase like 2A)
- Jak3 (Janus kinase 3)
- Cd19 (CD19 antigen)
- Ccr6 (C-C motif chemokine receptor 6)
- Tlr8 (toll-like receptor 8)
- Pdcd1 (programmed cell death 1)
- Gimap5 (GTPase, IMAP family member 5)
- Nedd9 (neural precursor cell expressed, developmentally down-regulated gene 9)
- Vav1 (vav guanine nucleotide exchange factor 1)
- Pnp (purine-nucleoside phosphorylase)
- Bach2 (BTB and CNC homology, basic leucine zipper transcription factor 2)
- Cxcl13 (C-X-C motif chemokine ligand 13)
- Stk4 (serine/threonine kinase 4)

Identifier: MP:0004940
Synonyms: abnormal B-1 B lymphocyte morphology; abnormal B-1 B-cell morphology; abnormal B-1 B-lymphocyte morphology; abnormal B1 cell morphology
Parent terms: is a abnormal mature B cell morphology
Child terms with annotated genes: abnormal B-1 B cell number (118); abnormal B-1a B cell morphology (62); abnormal B-1b B cell morphology (35)
